positive regulation of natural killer cell activation
Mus musculus, Gene Ontology annotations

Any process that activates or increases the frequency, rate or extent of natural killer cell activation.

Identifier: GO:0032816
Synonyms: positive regulation of NK cell activation; up regulation of natural killer cell activation; up-regulation of natural killer cell activation; upregulation of natural killer cell activation
Parent terms: is a regulation of natural killer cell activation; is a positive regulation of lymphocyte activation
Regulates: positively regulates natural killer cell activation
Child terms with annotated genes: positive regulation of natural killer cell proliferation (11); positive regulation of natural killer cell differentiation (12)
Aspect: biological process
Evidence codes: IBA biological aspect of ancestor; IDA direct assay; IEA electronic annotation; IMP mutant phenotype; ISO sequence orthology

Genes annotated directly (11):
- Ulbp1 (UL16 binding protein 1): acts upstream of or within, IDA PMID:12645935
- Il12a (interleukin 12a): involved in, IEA; ISO
- Il12b (interleukin 12b): involved in, IEA; ISO
- Bloc1s6 (biogenesis of lysosomal organelles complex-1, subunit 6, pallidin): acts upstream of or within, IMP PMID:7089489
- Hps1 (HPS1, biogenesis of lysosomal organelles complex 3 subunit 1): acts upstream of or within, IMP PMID:7089489
- Ticam1 (TIR domain containing adaptor molecule 1): acts upstream of or within, IMP PMID:21059856
- Rasgrp1 (RAS guanyl releasing protein 1): involved in, IMP PMID:21957144
- Lyst (lysosomal trafficking regulator): acts upstream of or within, IMP PMID:7089489
- Tyrobp (TYRO protein tyrosine kinase binding protein): involved in, IDA PMID:9647200; IBA
- Raet1b (retinoic acid early transcript beta): acts upstream of or within, IDA PMID:12645935
- Bloc1s3 (biogenesis of lysosomal organelles complex-1, subunit 3): acts upstream of or within, IMP PMID:7089489

Further genes annotated to more specific terms (18):
Axl, Cd244a, Flt3l, Gas6, Il12rb1, Il12rb2, Il15, Il15ra, Il18, Il21, Il23a, Irf1, Jak2, Stat5a, Stat5b, Tox, Tyk2, Zbtb1
